Factor: MBD1 (methyl-CpG binding domain protein 1)
Organism: Homo sapiens
Source: GTRD 20.06
Method: at least one ChIP-seq meta-cluster of the factor in the promoter, -1000 to +100 bp from the transcription start site

Bound genes (3087):
A2M, AAR2, AARS1, AARS2, AATF, ABCA15P, ABCA17P, ABCA3, ABCB6, ABCC10, ABCC12, ABHD12, ABHD14B, ABHD16A, ABHD5, ABR, ABRAXAS2, ABT1, AC002310.4, AC005013.1, AC005224.1, AC005332.4, AC005523.1, AC005696.1, AC005920.1,
AC007250.1, AC007601.2, AC008438.2, AC008443.4, AC008572.1, AC008735.2, AC008763.1, AC009133.2, AC009133.4, AC009961.1, AC010327.5, AC010654.1, AC010976.1, AC010997.3, AC011815.1, AC012313.9, AC012358.3, AC012506.2, AC012615.1, AC015795.1, AC015802.5, AC016405.2, AC016773.1, AC017104.3, AC020978.4,
AC021594.2, AC022146.2, AC022509.4, AC022784.3, AC023906.3, AC025048.1, AC026191.1, AC027601.3, AC034102.3, AC064807.3, AC073050.1, AC073263.2, AC074286.1, AC079305.1, AC079305.3, AC083880.1, AC084871.1, AC087392.5, AC091045.1, AC092944.1, AC093904.1, AC096920.1, AC099524.1, AC100778.3, AC100791.2,
AC103724.3, AC103952.1, AC104695.4, AC108134.2, AC110769.2, AC111149.2, AC114401.1, AC116025.2, AC117394.2, AC118553.1, AC118658.1, AC118755.2, AC128709.3, AC131235.3, AC132872.1, AC133552.5, AC134043.2, AC134312.6, AC135178.4, AC142472.1, AC145207.7, AC145285.3, AC245014.3, ACBD3, ACBD4,
ACIN1, ACLY, ACP1, ACSF3, ACSL3, ACSS2, ACTG1, ACTL6B, ACTR1B, ACTR3, ACVR1, ACY1, ADAP2, ADAT1, ADAT2, ADCY4, ADGRB3, ADGRG3, ADHFE1, ADNP, ADPRM, ADRA1D, AEBP2, AFMID, AGBL5,
AGBL5-AS1, AGFG1, AGGF1, AGK, AGK-DT, AHI1, AHSA2P, AIFM2, AIG1, AIMP2, AJUBA, AK2, AKAP10, AKR1A1, AL009181.1, AL023803.3, AL023806.1, AL031665.2, AL034428.1, AL034548.1, AL121906.1, AL133396.2, AL133551.1, AL137802.2, AL138762.1,
AL138831.1, AL139412.1, AL139807.1, AL158152.2, AL161668.1, AL353747.2, AL354861.3, AL355303.1, AL355870.1, AL356488.2, AL356652.1, AL358933.1, AL360012.1, AL360270.3, AL365436.2, AL445490.1, AL449266.1, AL451085.1, AL513165.1, AL513314.1, AL590714.1, AL590787.1, AL592402.1, ALAD, ALAS1,
ALB, ALDH3A2, ALDH7A1, ALDOA, ALG1, ALG10, ALG3, ALG5, ALKBH2, ALKBH3, ALOX12B, ALYREF, AMZ2, ANAPC11, ANAPC16, ANGEL1, ANGPTL4, ANGPTL8, ANKAR, ANKHD1, ANKRD13C, ANKRD13C-DT, ANKRD19P, ANKRD23, ANKRD24,
ANKRD34C-AS1, ANKRD36, ANKRD39, ANKRD40, ANKRD46, ANKS3, ANO10, ANO7, ANO8, ANP32E, ANTKMT, ANTXR1, ANXA11, ANXA2, ANXA9, AP000347.2, AP000769.2, AP000944.1, AP001107.5, AP002761.4, AP003119.3, AP2A2, AP3B2, AP3M2, AP3S1,
AP3S2, AP4M1, AP5S1, APBA1, APEX1, API5, APLP2, APMAP, APOH, APP, APP-DT, ARFGAP3, ARFGEF2, ARFRP1, ARHGAP24, ARHGAP25, ARHGAP29, ARHGAP40, ARHGEF12, ARHGEF18, ARID1A, ARID1B, ARID5A, ARIH1, ARL14EP,
ARL4A, ARL4D, ARL6IP1, ARL8B, ARMC7, ARRDC2, ARV1, ARX, ASCC1, ASPHD1, ASPSCR1, ATAD2B, ATAD5, ATF3, ATF4, ATF6, ATF7-NPFF, ATF7IP2, ATG12, ATG4B, ATIC, ATN1, ATP13A4, ATP1A1-AS1, ATP1B3,
ATP5F1B, ATP5F1E, ATP5MC2, ATP5MF, ATP5MF-PTCD1, ATP5MJ, ATP6V0CP3, ATP6V1B2, ATP8B1-AS1, ATP9B, ATR, ATRN, ATXN1L, ATXN2L, AURKA, AURKAIP1, AXIN2, B2M, B4GALNT1, B4GALT4, BAG2, BAHCC1, BAIAP2, BAIAP2-DT, BANF1,
BANP, BARHL1, BASP1, BAZ1A, BBS1, BBS2, BCAM, BCAR1, BCAT1, BCL2L1, BCL2L11, BCL7B, BCL7C, BECN1, BEND3, BFAR, BFSP1, BICDL1, BICRA, BIN1, BIRC3, BLOC1S1, BLTP3B-DT, BMERB1, BMF,
BMI1, BMP4, BMS1, BMS1P4, BMS1P4-AGAP5, BNIP1, BOD1L1, BOLA1, BORA, BORCS7, BPHL, BPNT1, BPTF, BRCA1, BRF2, BRIX1, BRK1, BRME1, BRMS1L, BSDC1, BSG, BSN-DT, BTAF1, BTG1, C10orf88,
C11orf98, C14orf93, C15orf40, C16orf46, C17orf100, C17orf75, C18orf32, C1D, C1GALT1C1L, C1orf52, C1QBP, C1QL4, C1RL, C2CD5, C2orf42, C2orf68, C2orf76, C5AR1, C5orf63, C6orf62, C6orf89, C8orf82, CAAP1, CAB39, CABLES1,
CABP1, CALM1, CALM2, CAMKMT, CAMLG, CANX, CAP2, CARMIL2, CASC3, CASKIN2, CASP2, CATSPER2P1, CATSPERD, CATSPERG, CBFA2T2, CBFB, CBX4, CC2D1A, CC2D1B, CCDC107, CCDC121, CCDC126, CCDC13-AS1, CCDC134, CCDC138,
CCDC142, CCDC174, CCDC43, CCDC57, CCDC59, CCDC83, CCDC86, CCDC88A, CCDC92B, CCNB1, CCNC, CCND1, CCND3, CCNJ, CCNJL, CCNL1, CCT4, CCT6B, CCT7, CCT8, CCZ1B, CCZ1P1, CD63, CD63-AS1, CD8A,
CD99, CDC16, CDC25B, CDC25C, CDC42EP1, CDC73, CDH24, CDIP1, CDIPT, CDIPTOSP, CDK11A, CDK18, CDK4, CDK5R1, CDK5RAP1, CDK5RAP3, CDKAL1, CDKL3, CDKL4, CDKN1A, CDON, CDR2, CDRT15P3, CDS2, CEBPZ,
CEBPZOS, CEMP1, CENPA, CENPB, CENPQ, CENPS, CENPS-CORT, CENPT, CENPU, CENPV, CEP250, CEP295, CEP95, CERS6, CES2, CFAP20, CFAP410, CFAP52, CFAP61, CFAP65-AS1, CFAP69, CFAP74, CFAP96, CHCHD2, CHCHD7,
CHD1L, CHD8, CHD9, CHEK1, CHIC2, CHILL1, CHMP1B, CHMP3, CHMP4A, CHORDC1, CHP1, CHRAC1, CIAO2B, CIDECP1, CILK1, CISD1, CITED2, CKMT2-AS1, CLASP1, CLCC1, CLCN7, CLDN7, CLIC1, CLK1, CLK2,
CLN6, CLNS1A, CLTB, CLU, CLUH, CMC2, CMTR2, CNBD2, CNIH2, CNOT11, CNOT9, CNP, CNPPD1, CNPY4, CNTD1, COA3, COASY, COCH, COG4, COG8, COMMD1, COMMD10, COMMD2, COMMD4, COMMD6,
COMMD9, COMTD1, COPA, COPS5, COPS6, COPS7A, COPS7B, COPS9, COQ5, CORO6, COX16, COX6C, COXFA4L3, CPLX2, CPNE1, CPQ, CRAMP1, CREB1, CRLS1, CRNKL1, CROCCP2, CRYM, CSGALNACT1, CSHL1, CSKMT,
CSNK1D, CSNK2A1, CSPP1, CSTF1, CTDNEP1, CTDP1, CTNNB1, CTNNBL1, CTR9, CTSA, CTSB, CTSH, CTU2, CTXN2, CUEDC1, CUEDC2, CUL2, CUL4A, CUL9, CUX1, CWC25, CWC27, CXCL12, CYB561D1, CYB561D2,
CYB5R4, CYBA, CYCS, CYGB, CYP20A1, DAAM1, DAGLB, DALRD3, DAPK2, DARS1, DAXX, DAZAP1, DBF4B, DBI, DBIL5P, DBP, DCAF11, DCP1A, DCTPP1, DCUN1D4, DCUN1D5, DDIT4, DDX1, DDX18, DDX19A,
DDX19A-DT, DDX19B, DDX25, DDX27, DDX46, DDX47, DDX5, DDX51, DDX55, DECR2, DEF6, DEMA1, DENND10, DENND3, DENR, DEPDC7, DEPP1, DET1, DFFA, DGCR8, DGUOK, DHDDS, DHRS1, DHRS2, DHX33,
DHX35, DHX40, DHX8, DIABLO, DIAPH1, DIDO1, DIP2B, DIP2C-AS1, DIS3L2, DLD, DLGAP4, DLGAP4-AS1, DLX2, DLX2-DT, DLX6, DMAP1, DMKN, DNAAF11, DNAAF8, DNAJB13, DNAJB2, DNAJC2, DNAJC25, DNAJC25-GNG10, DNLZ,
DNM2, DNMT3A, DNPH1, DNTTIP1, DNTTIP2, DOC2A, DOCK6, DOHH, DOK1, DOLK, DOT1L, DPH1, DPM2, DPP9, DPY19L1, DPY19L4, DPY30, DRC4, DRG2, DSC2, DSE, DSP, DSP-AS1, DSTYK, DTD1,
DTD2, DUS2, DUS3L, DUSP19, DUSP28, DUSP6, DVL2, DYM, DYNC2H1, DYNC2LI1, DYNLRB1, DYNLRB2, DYNLT2, DYRK3, DYRK4, E4F1, EAPP, EBAG9, EBLN3P, ECD, ECE2, ECI1, EDC4, EDEM2, EEF1A1,
EEF1A1P23, EEF1G, EEF2K, EEFSEC, EFCAB13, EFHD1, EFNA1, EGLN2, EGLN3, EHD2, EID1, EIF1AD, EIF2AK1, EIF2B3, EIF2B4, EIF2B5, EIF2D, EIF2S2, EIF3B, EIF3D, EIF3M, EIF4A1, EIF4A2, EIF4A3, EIF4E2,
EIF4EBP3, EIF4G3, EIF5A2, ELAVL1, ELMOD3, ELOF1, ELOVL2, ELOVL2-AS1, ELP5, EMC1-AS1, EMC4, EMC9, EME1, EME2, EML2, EML4, EMX1, ENAH, ENC1, ENDOG, ENKD1, ENO1, ENOSF1, ENPP3, ENSG00000004866,
ENSG00000100101, ENSG00000105793, ENSG00000105889, ENSG00000115239, ENSG00000120709, ENSG00000124224, ENSG00000124593, ENSG00000140650, ENSG00000144455, ENSG00000159216, ENSG00000168852, ENSG00000180071, ENSG00000181222, ENSG00000181741, ENSG00000182621, ENSG00000184220, ENSG00000186301, ENSG00000188002, ENSG00000197943, ENSG00000198211, ENSG00000198948, ENSG00000200084, ENSG00000203546, ENSG00000204121, ENSG00000204709,
ENSG00000204860, ENSG00000205534, ENSG00000212978, ENSG00000213204, ENSG00000213228, ENSG00000214999, ENSG00000215154, ENSG00000215483, ENSG00000218617, ENSG00000220412, ENSG00000220804, ENSG00000223473, ENSG00000223725, ENSG00000223734, ENSG00000223768, ENSG00000224032, ENSG00000224086, ENSG00000224157, ENSG00000224467, ENSG00000225138, ENSG00000225173, ENSG00000225506, ENSG00000226419, ENSG00000227036, ENSG00000227110,
ENSG00000227482, ENSG00000227775, ENSG00000228043, ENSG00000228274, ENSG00000228293, ENSG00000228327, ENSG00000228616, ENSG00000228624, ENSG00000228839, ENSG00000228933, ENSG00000229498, ENSG00000229947, ENSG00000230438, ENSG00000230955, ENSG00000231294, ENSG00000231840, ENSG00000232202, ENSG00000232909, ENSG00000233038, ENSG00000233396, ENSG00000234350, ENSG00000234509, ENSG00000235151, ENSG00000235354, ENSG00000235663,
ENSG00000236514, ENSG00000236519, ENSG00000237601, ENSG00000237854, ENSG00000238290, ENSG00000239969, ENSG00000240050, ENSG00000244036, ENSG00000244619, ENSG00000245059, ENSG00000245526, ENSG00000245552, ENSG00000245904, ENSG00000245958, ENSG00000246250, ENSG00000247324, ENSG00000248275, ENSG00000249378, ENSG00000249673, ENSG00000249746, ENSG00000250264, ENSG00000250299, ENSG00000250362, ENSG00000251131, ENSG00000253603,
ENSG00000253633, ENSG00000254692, ENSG00000255136, ENSG00000255198, ENSG00000255267, ENSG00000255432, ENSG00000255508, ENSG00000255513, ENSG00000255921, ENSG00000255992, ENSG00000256164, ENSG00000256377, ENSG00000256861, ENSG00000256950, ENSG00000256966, ENSG00000257135, ENSG00000257155, ENSG00000257355, ENSG00000257800, ENSG00000257808, ENSG00000257878, ENSG00000258186, ENSG00000258311, ENSG00000258457, ENSG00000258674,
ENSG00000258957, ENSG00000259132, ENSG00000259235, ENSG00000259522, ENSG00000259641, ENSG00000259753, ENSG00000259867, ENSG00000260156, ENSG00000260233, ENSG00000260249, ENSG00000260281, ENSG00000260342, ENSG00000260420, ENSG00000260430, ENSG00000260498, ENSG00000260608, ENSG00000260669, ENSG00000260729, ENSG00000260735, ENSG00000260742, ENSG00000261054, ENSG00000261067, ENSG00000261071, ENSG00000261348, ENSG00000261423,
ENSG00000261431, ENSG00000261439, ENSG00000261514, ENSG00000261553, ENSG00000261717, ENSG00000261886, ENSG00000262099, ENSG00000262587, ENSG00000262633, ENSG00000262772, ENSG00000262879, ENSG00000263293, ENSG00000264772, ENSG00000267001, ENSG00000267036, ENSG00000267140, ENSG00000267173, ENSG00000267280, ENSG00000267334, ENSG00000267676, ENSG00000267750, ENSG00000267751, ENSG00000267852, ENSG00000267986, ENSG00000268186,
ENSG00000268858, ENSG00000269476, ENSG00000270316, ENSG00000271040, ENSG00000271099, ENSG00000271119, ENSG00000271443, ENSG00000271495, ENSG00000271538, ENSG00000271784, ENSG00000271918, ENSG00000272104, ENSG00000272162, ENSG00000272172, ENSG00000272259, ENSG00000272438, ENSG00000272502, ENSG00000272556, ENSG00000272617, ENSG00000272692, ENSG00000272721, ENSG00000272869, ENSG00000272916, ENSG00000273137, ENSG00000273154,
ENSG00000273179, ENSG00000273259, ENSG00000273269, ENSG00000273297, ENSG00000273345, ENSG00000273734, ENSG00000274259, ENSG00000274322, ENSG00000274430, ENSG00000274605, ENSG00000274760, ENSG00000275198, ENSG00000275294, ENSG00000275406, ENSG00000275646, ENSG00000276302, ENSG00000276784, ENSG00000277108, ENSG00000277112, ENSG00000277524, ENSG00000277602, ENSG00000278050, ENSG00000278144, ENSG00000278773, ENSG00000278952,
ENSG00000279140, ENSG00000279259, ENSG00000279322, ENSG00000279369, ENSG00000279446, ENSG00000279613, ENSG00000279663, ENSG00000279742, ENSG00000279840, ENSG00000279879, ENSG00000279886, ENSG00000279901, ENSG00000279930, ENSG00000280129, ENSG00000280211, ENSG00000280367, ENSG00000280440, ENSG00000280607, ENSG00000280671, ENSG00000280987, ENSG00000281010, ENSG00000281311, ENSG00000283352, ENTPD1-AS1, ENTPD6,
ENTR1, ENTREP3, EP400P1, EPB41L4B, EPCIP-AS1, EPHA2, EPHB4, EPHX2, EPM2A, EPN1, EPRS1, EPS15L1, EPS8, ERCC1, ERCC3, ERCC5, ERCC6L2, ERCC6L2-AS1, ERI2, ERLEC1, ERLIN2, ERMARD, ERMP1, ERRFI1, ESF1,
ESYT1, ESYT3, ETAA1, ETHE1, ETS1, ETS2, ETV4, EVA1A, EVI5, EXD1, EXD2, EXD3, EXOC2, EXOC3L1, EXOC6B, EXOC7, EXOG, EXOSC3, EXOSC6, EXOSC8, EXOSC9, EXTL3, EZR, FAAH, FAAP100,
FABP5P3, FAIM, FAM107B, FAM117A, FAM117B, FAM13A, FAM149B1, FAM151B, FAM151B-DT, FAM162A, FAM20A, FAM220A, FAM228B, FAM229B, FAM237A, FAM43A, FAM8A1, FAN1, FANCA, FANCD2, FANCG, FANCI, FANCL, FASN, FASTKD1,
FASTKD2, FASTKD4, FASTKD5, FAU, FAUP4, FBLL1, FBXL2, FBXL4, FBXL9P, FBXO17, FBXO22, FBXO27, FBXO28, FBXO31, FBXO34, FBXO34-AS1, FBXO4, FBXO46, FBXW9, FDXR, FEM1A, FER, FEZ2, FGA, FGF9,
FGFR4, FGL1, FILIP1L, FITM2, FJX1, FKBP1A, FLT3LG, FLYWCH1, FMNL2, FMNL3, FOS, FOSL2, FOXA2, FOXJ3, FOXK2, FOXN3, FOXP2, FOXQ1, FRA10AC1, FRG1, FRG1-DT, FRG1CP, FRMD3, FRS2, FRS3,
FSD1, FTL, FUCA2, FUS, FUT5, FXN, G3BP1, G6PC3, GAD1, GADD45A, GADD45B, GADD45GIP1, GAPDH, GAS5, GATAD1, GATAD2A, GATC, GBX2, GCC1, GCC2, GCC2-AS1, GCFC2, GCLC, GDF15, GDF5,
GEMIN2, GEMIN4, GEMIN5, GEMIN6, GEMIN7, GET4, GFI1B, GFM2, GGA2, GGCX, GGT7, GH1, GHRL, GID8, GINS1, GLB1L, GLDC, GLOD4, GLRA1, GLRX3, GLS, GLS2, GLUD1P3, GLUL, GMDS,
GMEB2, GNAI2, GNAS, GNL3, GNPTG, GOLGA3, GOLGA4, GORASP2, GOSR1, GOSR2, GOT2, GPALPP1, GPATCH3, GPN1, GPN3, GPR158, GPR162, GPR6, GPRC5B, GPRC5C, GPX1, GRIA2, GRIN1, GRIN2A, GRK4,
GRM1, GRM2, GSDMD, GSR, GSS, GSTCD, GSX1, GTF2A1, GTF2B, GTF2H4, GTF2H5, GTF2IP12, GTF2IRD1P1, GTF3A, GTF3C3, GTF3C5, GTF3C6, GTPBP3, GUK1, GUSBP11, GUSBP2, GXYLT1, GYS1, H1-10, H1-4,
H1-9P, H2AC17, H2AC6, H2AX, H2BC17, H3-3B, H3C10, H3C12, H4C16, H4C3, H4C4, H4C5, HAAO, HACE1, HAGLR, HAL, HAPSTR1, HASPIN, HAT1, HAUS4, HAUS5, HAUS5-DT, HAUS6, HAVCR2, HBZP1,
HCG15, HCG20, HCG27, HCG9, HDAC2, HDAC4, HDAC4-AS1, HDAC5, HDGF, HEATR1, HEATR5A, HEATR5A-DT, HECA, HELQ, HEMK1, HEMK2, HES1, HEXA, HEXA-AS1, HEXIM1, HEXIM2, HEXIM2-AS2, HHATL, HIC1, HID1,
HINT1, HINT3, HIRA, HLCS, HLF, HLTF, HM13, HM13-IT1, HMGA1, HMGB1, HMGB3P22, HMOX2, HNF1A, HNF4G, HNMT, HNRNPC, HNRNPH1, HNRNPM, HNRNPR, HNRNPUL1, HOMER2, HOOK2, HOXA10-HOXA9, HOXD1, HPCAL1,
HRAS, HRH3, HROB, HS3ST2, HS6ST1, HSD11B1L, HSD17B1-AS1, HSD17B11, HSD17B14, HSD17B6, HSD3B7, HSF2BP, HSF4, HSP90AA1, HSP90AB1, HSPA1A, HSPA1L, HSPA2, HSPA2-AS1, HSPA9, HSPB1, HSPH1, HTD2, HTR5A, HUS1,
ICAM1, ICE2, ICMT, ICMT-DT, ID1, ID2, ID2-AS1, IDH1, IDH3B, IER2, IER5, IFI35, IFNGR1, IFT140, IFT172, IFT38, IFT56, IGFBP3, IGFL4, IGHMBP2, IKZF3, IL18R1, IL34, ILF3, ILF3-DT,
ILK, INKA1, INO80B, INO80B-WBP1, INO80C, INO80D, INSR, INTS1, INTS12, INTS14, INTS2, INTS5, INTS6, INTS6-AS1, INTS7, IPO11, IPO4, IPO7, IQCK, IQGAP2, IRF2, IRF2-DT, IRF2BP2, IRF2BPL, IRF9,
ISG20L2, ISL2, ISLR2, IST1, ITGA7, ITGA9-AS1, ITGAE, ITGB3, ITGB4, ITGB5, ITK, ITPR1, ITPR1-DT, ITPRID2, JAG1, JAGN1, JMJD1C, JMJD4, JPT1, JPT2, JPX, JRK, JSRP1, JUNB, KANSL1L,
KANSL2, KANSL3, KAT14, KAT5, KAT7, KATNA1, KAZALD1, KBTBD4, KBTBD6, KBTBD6-DT, KCNAB2, KCNB1, KCNC1, KCNH6, KCNK12, KCNQ1OT1, KCNQ2, KCTD14, KCTD20, KCTD5, KDM1A, KDM2A, KDM3A, KDM4A, KDM5B,
KHDRBS1, KHK, KIAA0232, KIAA1143, KIAA1586, KIF12, KIF15, KIF16B, KIF18B, KIF27, KIF2A, KIFC1, KIZ, KLF11, KLHDC4, KLHL11, KLHL22, KLLN, KMT2C, KMT5B, KNOP1, KPNA6, KRABD2, KRABD5, KRAS,
KRI1, KRR1, KRTDAP, KYAT1, L3MBTL2, LACTB2, LACTB2-AS1, LAMP1, LAMP3, LAMTOR1, LAMTOR5, LAMTOR5-AS1, LAP3, LAPTM4A, LARS1, LARS2, LATS2, LCDR, LDAH, LEF1, LEF1-AS1, LEMD2, LEMD3, LEO1, LFNG,
LGALS3BP, LGMN, LHFPL5, LHX3, LIMD1, LIMD2, LIMS1, LINC00240, LINC00261, LINC00467, LINC00485, LINC00652, LINC00680, LINC00853, LINC01124, LINC01140, LINC01270, LINC01359, LINC01409, LINC01426, LINC01484, LINC01511, LINC01547, LINC01558, LINC01569,
LINC01600, LINC01623, LINC01775, LINC01844, LINC01970, LINC02028, LINC02453, LINC02482, LINC02569, LINC02615, LINC02800, LINC02851, LINC02944, LINC02980, LINC03009, LINC03011, LINC03051, LINC03064, LINC03100, LMCD1, LMO7, LMTK2, LOC100128362, LOC100130612, LOC100421259,
LOC100507250, LOC100996660, LOC101929488, LOC101929566, LOC101929698, LOC102724877, LOC105371240, LOC105372480, LOC105372988, LOC107984851, LOC124900275, LOC124900399, LOC124900516, LOC124901355, LOC124902280, LOC124902860, LOC124903629, LOC124904048, LOC124904154, LOC124904695, LOC127814295, LOC388282, LONP1, LONP2, LRMDA,
LRP10, LRP12, LRRC37A5P, LRRC47, LRRC56, LRRC59, LRRC71, LRRC8A, LRRC8C, LRSAM1, LSG1, LSM11, LSM7, LTAP1, LTBP1, LTBR, LTV1, LUC7L, LUC7L2, LY6G5C, LZTFL1, LZTS3, MAD2L1BP, MADCAM1, MAF1,
MAFA, MAFB, MAFK, MAGOH, MAGOH-DT, MAGOHB, MAHAC, MALAT1, MAML3, MAN1A1, MANBAL, MAP1LC3B, MAP2K1, MAP2K2, MAP3K13, MAP3K6, MAP7D2, MAPK11, MAPK14, MAPK8IP2, MAPKBP1, MAPT, MARCHF10, MARCHF4, MARCHF7,
MARCHF8, MARK4, MAST1, MAT2A, MATR3, MAZ, MBD1, MBLAC2, MBTPS2, MC5R, MCL1, MCM4, MCM7, MCM8, MCM8-AS1, MCMBP, MCU, MDC1, MDH1, MDH1B, MDH2, MDP1, MED22, MED23, MED24,
MED31, MED7, MEGF8, MEIS1, MEMO1, MEPCE, MEST, METAP1D, METTL15, METTL25, METTL2A, METTL2B, METTL5, METTL9, MFF, MFF-DT, MFSD11, MGA, MGAT5B, MHENCR, MIA2, MICU3, MIEN1, MINCR, MIR1289-1,
MIR1302-3, MIR132, MIR153-1, MIR1538, MIR191, MIR1915, MIR1915HG, MIR3178, MIR3190, MIR320A, MIR3649, MIR3663, MIR375, MIR4512, MIR4519, MIR4525, MIR4727, MIR4757, MIR5091, MIR5093, MIR5696, MIR5707, MIR6090, MIR638, MIR6781,
MIR7-3, MIR7-3HG, MIR762HG, MIR9-3HG, MITD1, MIX23, MKRN3, MLF1, MLF1-DT, MLLT1, MLNR, MLX, MLXIPL, MMP14, MMP17, MMUT, MNAT1, MOGS, MOK, MON1A, MPDU1, MPDU1-AS1, MRFAP1L2, MRM3, MRNIP,
MRNIP-DT, MRPL1, MRPL16, MRPL19, MRPL20, MRPL21, MRPL27, MRPL30, MRPL35, MRPL38, MRPL39, MRPL4, MRPL40, MRPL44, MRPL49, MRPL58, MRPS10, MRPS15, MRPS17, MRPS18B, MRPS18C, MRPS23, MRPS25, MRPS31, MRPS31P5,
MRPS34, MRPS35, MRRF, MSH5, MSH5-SAPCD1, MSL2, MSTO1, MSX1, MT2A, MTERF1, MTERF4, MTF1, MTF2, MTHFD1, MTHFD1L, MTHFD2, MTIF2, MTMR2, MTMR9, MTRES1, MTX2, MXD4, MYCBP2, MYLIP, MYO1B,
MYOM1, MYPOP, MZT1, MZT2B, NAA16, NAA20, NAB2, NABP1, NAE1, NAF1, NAGPA, NANS, NAPB, NAPG, NAT10, NBAS, NBPF1, NBR1, NBR2, NCBP2, NCBP2-AS1, NCBP2AS2, NCBP3, NCEH1, NCOA5,
NCOA7, NCSTN, NDST2, NDUFA10, NDUFA12, NDUFA13, NDUFAB1, NDUFAF1, NDUFAF3, NDUFAF5, NDUFAF7, NDUFB10, NDUFB6, NDUFB7, NDUFC1, NDUFC2, NDUFC2-KCTD14, NDUFS3, NDUFS4, NDUFS7, NDUFV1, NDUFV1-DT, NDUFV3, NEAT1, NECAB3,
NECAP2, NEK2, NEK4, NELFA, NELFCD, NEMF, NEMP1, NET1, NETO2, NEU1, NEURL2, NEURL3, NFAT5, NFATC2IP, NFATC3, NFE2L1, NFE2L1-DT, NFE2L2, NFIA, NFIC, NFKB2, NFKBIA, NFKBIZ, NFS1, NFX1,
NGFR, NHERF1, NHLRC1, NICOL1, NIP7, NIPSNAP2, NIT2, NKAIN1, NKIRAS2, NKX2-1, NKX3-2, NLE1, NLRC4, NLRP14, NME1, NME1-NME2, NME6, NMRAL1, NOB1, NOC3L, NOC4L, NOL10, NOL12, NOL3, NOL7,
NOL9, NOM1, NOMO1, NOP10, NOP14, NOP53, NOP58, NOP9, NORAD, NOS3, NOSIP, NOTUM, NOXA1, NPDC1, NPLOC4, NPPB, NPRL2, NPRL3, NPTX1, NR1D1, NR1H2, NR2C1, NR6A1, NRL, NRP1,
NSA2, NSD3, NSFL1C, NSL1, NSMCE4A, NSUN5, NUB1, NUBP1, NUBPL, NUDT17, NUDT22, NUF2, NUFIP1, NUFIP2, NUP107, NUP153, NUP188, NUP214, NUP43, NUP50, NUP50-DT, NUP54, NUP58, NUS1, NUTM1,
NXF1, NXN, OAT, OAZ1, OBI1, ODAD4, ODC1, OGDHL, OLFM1, ONECUT1, OPA1, OPRM1, ORMDL3, OSBP2, OSBPL6, OSBPL8, OSGEP, OSTM1, OTOP2, OTUD1, OTUD3, OTULIN, OTULIN-DT, OXA1L, OXA1L-DT,
OXTR, P2RX6, P3H2, P3H2-AS1, PACSIN2, PAFAH2, PAGR1, PALM, PAM16, PAQR4, PARD6B, PARL, PARN, PARP12, PARP3, PATL2, PAXBP1, PBK, PBRM1, PC, PCBP1-AS1, PCBP2, PCCA, PCCB, PCDHB2,
PCED1A, PCF11, PCGF1, PCID2, PCK1, PCK2, PCMTD2, PCNA, PCNX4, PCNX4-DT, PCSK1, PDCD2L, PDCD7, PDE11A, PDE4C, PDE6B, PDE6D, PDHB, PDIA3, PDIA5, PDIA6, PDK1, PDK2, PDRG1, PDSS1,
PDZD9, PEDS1, PEDS1-UBE2V1, PELATON, PELP1, PELP1-DT, PET117, PEX14, PEX3, PFKFB3, PFKFB3-AS1, PGBD5, PGGT1B, PGLS-DT, PGP, PGRMC2, PGS1, PHACTR4, PHAF1, PHAX, PHB1, PHF1, PHF20, PIEZO1, PIGB,
PIGBOS1, PIGG, PIGH, PIGL, PIGU, PIK3IP1, PIK3R3, PIKFYVE, PIP4K2B, PIP5K1C, PIP5KL1, PKP3, PLAG1, PLEC, PLEKHG2, PLEKHG4, PLEKHH1, PLEKHJ1, PLEKHM3, PLIN2, PLK3, PLXDC1, PMPCA, PMS2, PNP,
PNPLA6, PNPT1, PNRC2, POC5, PODXL2, POLDIP3, POLE2, POLE4, POLH, POLM, POLR1A, POLR1F, POLR1H, POLR1HASP, POLR2C, POLR2D, POLR2I, POLR3D, POLR3G, POM121L2, POMT1, POR, POU4F1, PPA2, PPAN,
PPAN-P2RY11, PPARD, PPFIA3, PPIAP68, PPIG, PPM1G, PPM1H, PPM1M, PPM1N, PPP1CC, PPP1R10, PPP1R15A, PPP1R37, PPP1R3B, PPP2CB, PPP4C, PPP4R3A, PPP6R1, PPP6R2, PPT2, PRAP1, PRDX2, PRELID3BP5, PREPL, PRIM1,
PRKAR2A-AS1, PRKCE, PRKCZ, PRKDC, PRKRIP1, PRLR, PRMT5, PRMT5-DT, PRORSD1P, PRP4K, PRPF18, PRRG2, PRRT1, PRRT3-AS1, PSCA, PSMA2P3, PSMA6, PSMB1, PSMB5, PSMB6, PSMB9, PSMC1, PSMC2, PSMC3IP, PSMC4,
PSMD1, PSMD12, PSMD3, PSMD7, PSMD7-DT, PSMD9, PSME3, PSMF1, PSMG4, PSORS1C1, PSPC1, PSPH, PSTK, PTCD1, PTCD3, PTDSS2, PTEN, PTGES3, PTK6, PTK7, PTMA, PTOV1, PTP4A2, PTPRN, PTPRS,
PTRH2, PURB, PUS1, PUS10, PUS3, PVR, PXN-AS1, PXT1, PYCR1, QPCTL, QTGAL, R3HCC1, R3HDM2, R3HDM2-DT, RAB11FIP1, RAB27A, RAB2B, RAB37, RAB3C, RAB5IF, RAB7A, RABGGTA, RABGGTB, RAD1, RAD18,
RAD51C, RAD9B, RAE1, RAF1, RALGAPA1, RALGAPB, RALGDS, RAMAC, RAMP1, RAN, RANBP2, RANBP3, RANBP3-DT, RAP2B, RARS1, RASD1, RASGRF1, RASIP1, RBBP5, RBL2, RBM12, RBM15B, RBM18, RBM23, RBM24,
RBM25, RBM28, RBM45, RBMX, RBPJ, RBSN, RCAN1, RCC1, RCL1, RERG, RESF1, RESP18, RETREG2, RETSAT, REX1BD, REXO5, RFC1, RFC3, RFC4, RFESD, RFT1, RFWD3, RGL2, RGS2, RGS5,
RGS6, RHBDF1, RHEB, RHOB, RHOT2, RIF1, RILP, RINT1, RIOX1, RMDN2, RMI2, RMP64, RN7SL160P, RN7SL3, RN7SL521P, RN7SL832P, RNA5SP146, RNA5SP60, RND1, RND2, RNF103, RNF103-CHMP3, RNF114, RNF130, RNF145,
RNF149, RNF166, RNF19A, RNF216, RNF216P1, RNF227, RNF43, RNU11, RNU2-17P, RNU4-1, RNU4-2, RNU5A-1, RNU6-237P, RNU6-433P, RNU6ATAC, RNU7-27P, RNVU1-14, RNVU1-15, RNVU1-6, ROMO1, RORA-AS1, RPA2, RPF1, RPF2, RPH3A,
RPL11, RPL12, RPL13, RPL13A, RPL21, RPL22L1, RPL24, RPL27, RPL28, RPL29, RPL3, RPL34, RPL34-DT, RPL36, RPL37, RPL38, RPL5, RPL7A, RPL7L1, RPL8, RPL9P14, RPLP0, RPLP1, RPP14, RPS10,
RPS10-NUDT3, RPS12, RPS13, RPS15, RPS15A, RPS2, RPS20, RPS20P29, RPS26, RPS27L, RPS3, RPS6, RPS6KB1, RPS6P17, RPS7, RPS8, RPSAP31, RPTOR, RPUSD3, RREB1, RRN3, RRP1, RRP15, RRP1B, RRP8,
RRP9, RSAD1, RSRC1, RTEL1, RTKN, RTTN, RUNDC3A, RUSF1, RUSF1-DT, RWDD3, RWDD3-DT, S100A2, S100PBP, SACK1D, SAE1, SAFB2, SAMD3, SAMD4A, SAR1B, SATB2, SAYSD1, SBNO2, SCAMP1, SCAMP1-AS1, SCAMP5,
SCAND1, SCAND3, SCAND3-AS1, SCAP, SCARNA16, SCARNA2, SCFD1, SCG2, SCG3, SCGN, SCNN1G, SCO1, SCRT1, SCTR-AS1, SDAD1, SDC1, SDC4, SDHAF1, SDHAP3, SDR39U1, SEC13, SEC14L1, SEC22B, SEC23A, SEC23A-AS1,
SEC23IP, SECISBP2L, SECTM1, SEH1L, SELENOM, SELENOP, SEMA3B, SEMA4C, SEMA6A, SENP5, SEPTIN11, SEPTIN7P2, SERAC1, SERPINA11, SERPINA3, SERPINB9, SERPINF1, SETD5, SETX, SEZ6, SEZ6L2, SF3A2, SF3A3, SF3B3, SF3B5,
SF3B6, SFXN5, SGK1, SGTA, SH2B1, SH2D6, SH3BP2, SH3GL1, SH3YL1, SHANK2, SHARPIN, SHC4, SHLD1, SIL1, SIRT6, SLBP, SLC12A1, SLC13A3, SLC13A5, SLC16A1, SLC16A3, SLC16A6, SLC18B1, SLC19A2, SLC1A4,
SLC1A5, SLC22A23, SLC24A1, SLC25A10, SLC25A12, SLC25A13, SLC25A19, SLC25A25, SLC25A33, SLC25A39, SLC25A51, SLC27A5, SLC2A4, SLC2A4RG, SLC30A5, SLC30A6, SLC30A6-DT, SLC33A1, SLC35A3, SLC35B1, SLC35E3, SLC35F5, SLC36A1, SLC37A4, SLC38A2,
SLC39A11, SLC39A3, SLC3A2, SLC44A1, SLC45A4, SLC4A1AP, SLC4A7, SLC60A1, SLC60A2, SLC60A2-DT, SLC6A12, SLC7A5, SLC7A6, SLC7A7, SLC9A1, SLC9A3-OT1, SLF2, SLMAP, SLTM, SLX9, SMAD3-AS1, SMAD5, SMARCAD1, SMARCAD1-DT, SMARCD2,
SMC3, SMG1P1, SMG1P3, SMG8, SMIM26, SMLR1, SMOX, SMPD4, SNAI1, SNAP23, SNAP25-AS1, SNAP47, SNAPC4, SNAPC5, SND1, SNF8, SNHG1, SNHG11, SNHG12, SNHG17, SNHG19, SNHG20, SNHG25, SNHG29, SNHG3,
SNHG32, SNHG5, SNHG8, SNORA13, SNORA16A, SNORA24, SNORA48, SNORA50C, SNORA57, SNORA78, SNORD101, SNORD104, SNORD118, SNORD12C, SNORD15A, SNORD25, SNORD26, SNORD27, SNORD43, SNORD45C, SNORD46, SNORD48, SNORD49A, SNORD54, SNORD55,
SNORD59A, SNORD60, SNRNP27, SNRNP35, SNRNP48, SNRNP70, SNRPA1, SNRPA1-DT, SNRPB, SNRPB2, SNRPD1, SNRPD2, SNTG1, SNU13, SNX10-AS1, SNX17, SNX18, SNX21, SNX9, SOCS3, SOCS3-DT, SOCS6, SOD1, SORT1, SOS1,
SOX6, SP5, SPAG1, SPAG4, SPATS2, SPHK1, SPIRE2, SPNS1, SPOCK1, SPON2, SPOP, SPOPL, SPOUT1, SPPL2B, SPRED2, SPRY1, SPRY4, SPRYD4, SPRYD7, SPTBN1, SQSTM1, SRARP, SREK1IP1, SRFBP1, SRGAP3,
SRP19, SRP68, SRP72P2, SRP9, SRPK1, SRRM1, SRRM3, SRRT, SRSF1, SRSF10, SRSF2, SRSF4, SRSF7, SRXN1, SSR1, SSTR5, SSTR5-AS1, SSU72, SSU72-AS1, SSUH2, STAG1, STAG1-DT, STAM2, STAT1, STAT3,
STAU1, STC2, STEAP2, STEAP2-AS1, STIP1, STK10, STK16, STK40, STMN3, STMP1, STN1, STRADB, STUM, STX10, STX16, STX16-NPEPL1, STX18, STX18-AS1, STX4, STX8, STXBP2, STXBP3, STYXL1, SUB1, SUGT1P3,
SULT6B1, SUMO1, SUPT3H, SUPT7L, SVIL, SVOP, SYCP2, SYN1, SYN3, SYNJ1, SYNJ2, SYNM, SYP, SYPL1, SYS1, SYS1-DBNDD2, SYT5, SYT8, SYTL1, TAB1, TACO1, TAF11, TAF13, TAF1C, TAF4,
TAF5, TAF6, TAF8, TAFA2, TANK, TAOK2, TAP1, TAP2, TARS2, TAS1R1, TASOR, TASOR2, TATDN3, TBC1D12, TBC1D13, TBC1D15, TBC1D16, TBC1D19, TBC1D20, TBC1D22A, TBC1D8, TBCB, TBCD, TBL1X, TBL3,
TBP, TBPL1, TBX10, TCEA1, TCEA2, TCERG1, TCF12, TCFL5, TCHP, TECPR2, TEFM, TELO2, TEX10, TEX14, TFRC, TGFBI, TGIF2, TGM2, TGOLN2, THADA, THAP11, THAP4, THEM4, THOC2, THOC5,
THTPA, THUMPD1, THUMPD2, THUMPD3, TIGD1, TIGD2, TIMCC, TIMM22, TIMM44, TINF2, TIPIN, TJP3, TK1, TLCD3B, TLDC2, TM2D3, TM4SF1, TM4SF1-AS1, TM9SF1, TM9SF4, TMBIM6, TMC7, TMCC3, TMEM101, TMEM106C,
TMEM109, TMEM109-DT, TMEM121, TMEM127, TMEM131, TMEM14B, TMEM14B-DT, TMEM14C, TMEM150B, TMEM167B, TMEM170A, TMEM179, TMEM18, TMEM181, TMEM183A, TMEM186, TMEM200A, TMEM208, TMEM219, TMEM220-AS1, TMEM223, TMEM230, TMEM242, TMEM259, TMEM268,
TMPOP2, TMSB10, TNFRSF10D, TNFRSF8, TNK2, TNNC2, TNNT1, TNPO2, TNRC6C, TNRC6C-AS1, TOB1, TOB1-AS1, TOB2, TOLLIP, TOMM20, TOMM22, TOMM5, TOMM6, TOP3B, TOX4, TP53, TP53RK, TPD52L1, TPD52L2, TPH2,
TPK1, TPRKB, TRA2B, TRADD, TRAF7, TRAK2, TRAM1, TRAPPC12, TRAPPC5, TRAPPC6B, TRAPPC9, TRCR1, TRDMT1, TREX1, TRIAP1, TRIB1, TRIB3, TRIM52, TRIM67, TRIR, TRMT1, TRMT10C, TRMT11, TRMT6, TRMT61B,
TRNP1, TRPC4AP, TRPT1, TRUB1, TSC1, TSEN15, TSEN54, TSFM, TSLIG3B, TSLIG3C, TSPAN10, TSPEAR-AS1, TSPYL1, TSR3, TSSC4, TSSK6, TTC1, TTC13, TTC19, TTC33, TTC4, TTF1, TTL, TTLL6, TTPAL,
TUBA3FP, TUBB2A, TUBB2B, TUBB4B, TUBD1, TUBE1, TUBGCP3, TUBGCP6, TUFM, TUFT1, TUT1, TVP23C, TVP23C-CDRT4, TXNDC15, TXNIP, TXNRD1, U2AF2, U2SURP, U2SURP-AS1, UBA2, UBA3, UBA52, UBAP2L, UBASH3B, UBB,
UBC, UBE2B, UBE2G2, UBE2H, UBE2L3, UBE2L6, UBE2Q1, UBE2S, UBE2V1, UBE2V1P4, UBE2Z, UBE3D, UBOX5, UBR4, UBR5, UBXN1, UBXN2A, UBXN6, UCHL3, UCK1, UCKL1, UFSP2, UGDH, UGDH-AS1, UGP2,
UICLM, ULK3, UMPS, UNC80, UPF1, UPF2, UQCC1, USF2, USH1G, USHBP1, USP14, USP21, USP31, USP34, USP34-DT, USP36, USP37, USP39, USP4, USP40, USP42, USP7, USPL1, UTP11, UTP25,
UTP3, UTP6, UXS1, VAC14, VAMP8, VARS2, VCPKMT, VDAC3, VGF, VLDLR, VLDLR-AS1, VMP1, VNN3P, VPS13D, VPS16, VPS25, VPS29, VPS33A, VPS35L, VPS4A, VPS51, VPS72, VRK2, VRK3, VSNL1,
VTA1, VTN, VTRNA1-2, VTRNA1-3, VWA7, VWC2L, WASHC2C, WASHC2FP, WDFY1, WDPCP, WDR1, WDR11, WDR11-DT, WDR24, WDR31, WDR36, WDR4, WDR43, WDR45B, WDR48, WDR59, WDR70, WDR74, WDR83, WDR83OS,
WFDC3, WIPI2, WNT10A, WNT2B, WRAP53, WRNIP1, WSB2, XKR9, XPO5, XPOTP1, XRCC2, XRCC5, XYLB, YARS1, YDJC, YIF1A, YIPF4, YJU2, YKT6, YLPM1, YPEL1, YPEL5, YWHAEP7, Y_RNA, Z82244.2,
Z99572.1, ZBTB20, ZBTB35, ZBTB37, ZBTB38, ZBTB4, ZBTB40, ZBTB43, ZBTB45, ZBTB9, ZC3H10, ZC3H6, ZC3H7A, ZC3H7B, ZC3HC1, ZCCHC4, ZCCHC7, ZCCHC9, ZCWPW1, ZDHHC1, ZDHHC17, ZER1, ZFAS1, ZFAT, ZFHX2,
ZFP30, ZFP90, ZFPM1, ZFR, ZFR2, ZG16B, ZGPAT, ZKSCAN8, ZMIZ1-AS1, ZMYND8, ZNF106, ZNF14, ZNF148, ZNF165, ZNF184, ZNF195, ZNF2, ZNF20, ZNF205, ZNF207, ZNF213, ZNF213-AS1, ZNF214, ZNF217, ZNF221,
ZNF225, ZNF225-AS1, ZNF23, ZNF232, ZNF232-AS1, ZNF248, ZNF256, ZNF264, ZNF268, ZNF271P, ZNF280C, ZNF280D, ZNF285, ZNF292, ZNF295-AS1, ZNF3, ZNF318, ZNF329, ZNF337, ZNF34, ZNF343, ZNF350, ZNF354B, ZNF37A, ZNF391,
ZNF398, ZNF414, ZNF417, ZNF425, ZNF426, ZNF426-DT, ZNF440, ZNF460, ZNF461, ZNF473, ZNF490, ZNF501, ZNF514, ZNF518A, ZNF528, ZNF528-AS1, ZNF552, ZNF554, ZNF556, ZNF569, ZNF570, ZNF579, ZNF580, ZNF581, ZNF589,
ZNF609, ZNF627, ZNF628, ZNF629, ZNF638, ZNF649, ZNF689, ZNF696, ZNF721, ZNF747, ZNF764, ZNF773, ZNF775-AS1, ZNF781, ZNF782, ZNF783, ZNF786, ZNF791, ZNF830, ZNF843, ZNF878, ZNF879, ZNF892, ZNFX1, ZNHIT2,
ZNHIT3, ZNRD2, ZRANB2, ZRANB2-DT, ZSCAN12, ZSCAN16, ZSCAN16-AS1, ZSCAN25, ZSCAN26, ZSCAN30, ZSCAN9, ZSWIM7
